microRNA set: C5orf15
Species: Homo sapiens
Database: miEAA, NPInter mature

microRNAs (124):
- hsa-miR-889-3p
- hsa-miR-20b-3p
- hsa-miR-320d
- hsa-miR-1279
- hsa-miR-3127-5p
- hsa-miR-28-3p
- hsa-miR-130a-3p
- hsa-miR-25-3p
- hsa-miR-92b-3p
- hsa-miR-607
- hsa-miR-545-3p
- hsa-miR-106a-3p
- hsa-miR-362-3p
- hsa-miR-4328
- hsa-miR-130b-3p
- hsa-miR-431-5p
- hsa-miR-27a-3p
- hsa-miR-628-3p
- hsa-miR-758-3p
- hsa-miR-3158-3p
- hsa-miR-4272
- hsa-miR-498-5p
- hsa-miR-543
- hsa-miR-320c
- hsa-miR-944
- hsa-miR-302b-3p
- hsa-miR-320a-3p
- hsa-miR-194-5p
- hsa-miR-493-3p
- hsa-miR-3151-5p
- hsa-miR-4289
- hsa-miR-186-3p
- hsa-miR-146a-3p
- hsa-miR-520f-3p
- hsa-miR-29a-3p
- hsa-miR-2276-3p
- hsa-miR-504-5p
- hsa-miR-665
- hsa-miR-548k
- hsa-miR-625-3p
- hsa-miR-4307
- hsa-miR-145-3p
- hsa-miR-1296-5p
- hsa-miR-500b-5p
- hsa-miR-6835-3p
- hsa-miR-630
- hsa-miR-593-3p
- hsa-miR-146b-3p
- hsa-miR-507
- hsa-miR-103a-2-5p
- hsa-miR-3163
- hsa-miR-548p
- hsa-miR-379-3p
- hsa-miR-3135a
- hsa-miR-3148
- hsa-miR-4282
- hsa-miR-542-3p
- hsa-miR-548n
- hsa-miR-302d-3p
- hsa-miR-410-3p
- hsa-miR-553
- hsa-miR-1301-3p
- hsa-miR-195-3p
- hsa-miR-512-3p
- hsa-miR-3139
- hsa-miR-501-3p
- hsa-miR-5195-3p
- hsa-miR-411-3p
- hsa-miR-154-3p
- hsa-miR-3143
- hsa-miR-224-3p
- hsa-miR-128-3p
- hsa-miR-218-1-3p
- hsa-miR-338-3p
- hsa-miR-491-3p
- hsa-miR-217-5p
- hsa-miR-513a-3p
- hsa-miR-1271-5p
- hsa-miR-32-3p
- hsa-miR-320b
- hsa-miR-29b-2-5p
- hsa-miR-548m
- hsa-miR-15b-5p
- hsa-miR-96-3p
- hsa-miR-1914-3p
- hsa-miR-544a
- hsa-miR-548t-5p
- hsa-miR-3166
- hsa-miR-4275
- hsa-miR-27b-3p
- hsa-miR-4267
- hsa-miR-489-3p
- hsa-miR-144-3p
- hsa-miR-29c-3p
- hsa-miR-487a-3p
- hsa-miR-4311
- hsa-miR-577
- hsa-miR-301b-3p
- hsa-miR-570-3p
- hsa-miR-127-3p
- hsa-miR-557
- hsa-miR-2110
- hsa-miR-302c-3p
- hsa-miR-2909
- hsa-miR-605-5p
- hsa-miR-126-3p
- hsa-miR-509-3p
- hsa-miR-92a-1-5p
- hsa-miR-218-2-3p
- hsa-miR-450b-3p
- hsa-miR-363-3p
- hsa-miR-1275
- hsa-miR-595
- hsa-miR-454-3p
- hsa-miR-708-3p
- hsa-miR-3074-3p
- hsa-miR-330-3p
- hsa-miR-16-2-3p
- hsa-miR-301a-3p
- hsa-miR-637
- hsa-miR-509-3-5p
- hsa-miR-488-3p
- hsa-miR-424-3p
- hsa-miR-367-3p
